microRNA set: SYNJ2
Species: Homo sapiens
Database: miEAA, miRTarBase mature

microRNAs (37):
- hsa-miR-3122
- hsa-miR-1301-3p
- hsa-miR-6514-3p
- hsa-miR-30b-3p
- hsa-miR-4728-5p
- hsa-miR-6883-5p
- hsa-miR-6799-5p
- hsa-miR-6513-5p
- hsa-miR-383-3p
- hsa-miR-382-5p
- hsa-miR-3689c
- hsa-miR-3688-5p
- hsa-miR-7974
- hsa-miR-6884-5p
- hsa-miR-887-5p
- hsa-miR-6811-3p
- hsa-miR-450a-1-3p
- hsa-miR-2467-3p
- hsa-miR-127-5p
- hsa-miR-1273h-5p
- hsa-miR-6722-5p
- hsa-miR-7977
- hsa-miR-214-5p
- hsa-miR-149-3p
- hsa-miR-6785-5p
- hsa-miR-7106-5p
- hsa-miR-6779-5p
- hsa-miR-485-5p
- hsa-miR-30c-2-3p
- hsa-miR-3689a-3p
- hsa-miR-6788-5p
- hsa-miR-891a-3p
- hsa-miR-6780a-5p
- hsa-miR-324-3p
- hsa-miR-30c-1-3p
- hsa-miR-3689b-3p
- hsa-miR-3913-5p
